# B4galt1

Organism: Mus musculus
Source: miEAA, NPInter mature

microRNAs (7):
mmu-miR-599, mmu-miR-881-3p, mmu-miR-1892, mmu-miR-19a-3p, mmu-miR-150-3p, mmu-miR-1904, mmu-miR-1943-5p
